transcription initiation from RNA polymerase III promoter (GO:0006384)
Saccharomyces cerevisiae, YeastEnrichr library GO Biological Process 2018

Set type: genes annotated to a Gene Ontology biological process

Genes (10):
SUB1, NHP6A, RPC17, RPC31, RPC25, BRF1, SPT15, NHP6B, TFC3, BDP1
